Diamond-Blackfan anemia 9
Caenorhabditis elegans, Alliance of Genome Resources disease annotations

A Diamond-Blackfan anemia that has material basis in heterozygous mutation in the RPS10 gene on chromosome 6p21.31.

Identifier: DOID:0111884
Synonyms: DBA9; RPS10-related Diamond-Blackfan anemia
Parent terms: is a autosomal dominant disease; is a Diamond-Blackfan anemia
Evidence codes: IEA electronic annotation

Associated genes (1):
- rps-10 (Plectin/eS10 N-terminal domain-containing protein): implicated via orthology, IEA based on RPS10 (Hsa)
